# spinocerebellar ataxia 21

Organism: Mus musculus
Source: Alliance of Genome Resources disease annotations
Evidence codes: IEA electronic annotation

An autosomal dominant cerebellar ataxia that is characterized by progressive cerebellar ataxia, cognitive impairment, tremor, bradykinesia and rigidity.

Associated genes (1):
- Tmem240 (transmembrane protein 240): implicated via orthology, IEA based on TMEM240 (Hsa)

Identifier: DOID:0050972
Synonyms: SCA21; spinocerebellar ataxia type 21; TMEM240-RELATED CONDITION
Parent terms: is a autosomal dominant cerebellar ataxia
